# Tongue pain

Organism: Homo sapiens
Source: Human Phenotype Ontology gene annotations

An unpleasant sensation characterized by physical discomfort (such as pricking, throbbing, or aching) localized to the tongue.

Genes with this phenotype in their diseases (1):
- NTRK1 (neurotrophic receptor tyrosine kinase 1): Hereditary sensory and autonomic neuropathy type 4 (ORPHA:642, occasional)

Identifier: HP:0030811
Synonyms: Painful tongue
Parent terms: is a Abnormal tongue physiology; is a Pain in head and neck region
